Organism: Homo sapiens
Source: Probes & Drugs

Targets (4):
- CDK1 (cyclin dependent kinase 1): biochemical pActivity 8.74
- ERBB2 (erb-b2 receptor tyrosine kinase 2): biochemical pActivity 7.05
- KDR (kinase insert domain receptor): biochemical pActivity 5.81
- RET (ret proto-oncogene): biochemical pActivity 6.0

Compound: PD085321
